Organism: Homo sapiens
Source: TFLink, small- and large-scale evidence (part 3 of 3)

Targets, continued:
RBBP4, RBBP5, RBCK1, RBFA, RBFOX2, RBIS, RBKS, RBL1, RBL2, RBM10, RBM12, RBM12B, RBM14, RBM15, RBM17, RBM18, RBM22, RBM25, RBM26, RBM27, RBM28, RBM3, RBM33, RBM34, RBM38,
RBM39, RBM4, RBM41, RBM42, RBM43, RBM45, RBM48, RBM6, RBM7, RBM8A, RBMX, RBPJ, RBPJL, RBSN, RBX1, RC3H1, RC3H2, RCAN1, RCBTB2, RCC1, RCC2, RCCD1, RCE1, RCHY1, RCL1,
RCN2, RCOR1, RCOR2, RCOR3, RCSD1, RDH10, RDH11, RDH13, RDH14, RECQL, RECQL5, REDIC1, REEP3, REEP6, RELA, RELB, RELCH, RELN, RELT, REPIN1, REPS1, RESF1, RETSAT, REV1, REV3L,
REX1BD, REXO1, REXO2, REXO4, REXO5, RFC1, RFC2, RFC4, RFC5, RFESD, RFFL, RFT1, RFWD3, RFX1, RFX2, RFX3, RFX7, RFXANK, RGL1, RGL2, RGMB, RGS10, RGS12, RGS14, RGS2,
RGS5, RGS9, RGS9BP, RHAG, RHBDD1, RHBDD2, RHBDD3, RHBDF1, RHBDF2, RHBDL1, RHBDL2, RHCE, RHEB, RHOA, RHOBTB1, RHOBTB3, RHOC, RHOD, RHOF, RHOG, RHOH, RHOQ, RHOT1, RHOT2, RHOV,
RHPN1, RIBC1, RIC1, RIC8A, RIC8B, RICTOR, RIDA, RIF1, RILP, RILPL2, RIMKLB, RIMOC1, RIMS3, RIN1, RIN3, RING1, RINT1, RIOK1, RIOK2, RIOX1, RIPOR3, RIT1, RITA1, RLF, RLN3,
RMC1, RMDN2, RMDN3, RMI1, RMND1, RMND5B, RMP64, RNASE4, RNASE7, RNASEH1, RNASEH2A, RNASEH2C, RNASEK, RNASEK-C17orf49, RNASEL, RNASET2, RND2, RND3, RNF113A, RNF114, RNF115, RNF121, RNF125, RNF126, RNF13,
RNF130, RNF138, RNF139, RNF14, RNF141, RNF144A, RNF144B, RNF145, RNF146, RNF149, RNF157, RNF166, RNF167, RNF168, RNF181, RNF182, RNF185, RNF187, RNF207, RNF208, RNF213, RNF214, RNF215, RNF217, RNF220,
RNF223, RNF224, RNF227, RNF32, RNF34, RNF38, RNF39, RNF4, RNF41, RNF43, RNF5, RNF6, RNF7, RNF8, RNFT1, RNFT2, RNGTT, RNH1, RNMT, RNPEP, RNPEPL1, RNPS1, RO60, ROBO3, ROGDI,
ROM1, ROR2, RP1L1, RPA2, RPAIN, RPAP1, RPAP2, RPAP3, RPE, RPF1, RPF2, RPGR, RPGRIP1L, RPH3AL, RPIA, RPL10, RPL10A, RPL11, RPL12, RPL13, RPL13A, RPL15, RPL17, RPL17-C18orf32, RPL18,
RPL18A, RPL19, RPL21, RPL22, RPL22L1, RPL23, RPL23A, RPL24, RPL26, RPL26L1, RPL27, RPL27A, RPL28, RPL29, RPL3, RPL30, RPL31, RPL32, RPL34, RPL35, RPL35A, RPL36, RPL36A, RPL36A-HNRNPH2, RPL36AL,
RPL37, RPL37A, RPL39, RPL3L, RPL41, RPL5, RPL6, RPL7A, RPL7L1, RPL8, RPL9, RPLP0, RPLP1, RPLP2, RPN1, RPN2, RPP14, RPP21, RPP25L, RPP40, RPRD1B, RPRD2, RPS12, RPS13, RPS14,
RPS15, RPS15A, RPS16, RPS17, RPS18, RPS19, RPS19BP1, RPS2, RPS20, RPS23, RPS24, RPS26, RPS27, RPS27L, RPS29, RPS3, RPS3A, RPS4X, RPS5, RPS6, RPS6KA2, RPS6KA4, RPS6KC1, RPS7, RPS8,
RPS9, RPSA, RPTOR, RPUSD1, RPUSD2, RPUSD3, RRAGA, RRAGB, RRAGC, RRAS, RRAS2, RRBP1, RREB1, RRM1, RRM2, RRP1, RRP12, RRP15, RRP1B, RRP36, RRP8, RRP9, RRS1, RSAD1, RSAD2,
RSBN1, RSF1, RSKR, RSL1D1, RSL24D1, RSPH14, RSPH3, RSPH6A, RSRC2, RSU1, RTBDN, RTCA, RTEL1, RTEL1-TNFRSF6B, RTF2, RTKN, RTL10, RTL8A, RTL8C, RTN2, RTN3, RTN4, RTN4IP1, RTN4RL2, RTP3,
RTRAF, RTTN, RUBCN, RUFY1, RUFY2, RUFY3, RUNDC1, RUNDC3B, RUNX1, RUNX1T1, RUNX3, RUSC1, RUSC2, RUSF1, RUVBL2, RWDD1, RWDD2B, RWDD3, RXFP4, RXRA, RXRB, RXYLT1, RYBP, RYK, S100A1,
S100A10, S100A11, S100A13, S100A2, S100A5, S100A6, S100B, S100Z, S1PR5, SAAL1, SACK1A, SACK1C, SACK1D, SACK1E, SACK1G, SACK1H, SACM1L, SAE1, SAFB, SAMD10, SAMD13, SAMD4A, SAMD4B, SAMM50, SAMTOR,
SAP130, SAP18, SAP30, SAPCD1, SAPCD2, SAR1A, SAR1B, SARAF, SARM1, SARNP, SARS2, SART1, SART3, SAT1, SAV1, SAXO1, SAXO2, SAXO6, SAYSD1, SBDS, SBK1, SBK3, SBNO1, SBNO2, SC5D,
SCAF1, SCAF11, SCAF4, SCAF8, SCAMP1, SCAMP2, SCAMP3, SCAMP4, SCAMP5, SCAND1, SCAND3, SCAP, SCAPER, SCARB1, SCARB2, SCARF2, SCCPDH, SCD, SCG5, SCGB1A1, SCLT1, SCLY, SCMH1, SCML2, SCN4A,
SCN5A, SCO2, SCOC, SCP2, SCRG1, SCRIB, SCRN2, SCRN3, SCRT1, SCYL1, SCYL3, SDAD1, SDC3, SDCBP, SDCBP2, SDCCAG8, SDE2, SDF2L1, SDF4, SDHA, SDHAF1, SDHAF2, SDHAF3, SDHAF4, SDHB,
SDHC, SDHD, SDR39U1, SDSL, SEC13, SEC14L1, SEC16A, SEC22A, SEC22B, SEC22C, SEC23B, SEC23IP, SEC24A, SEC24B, SEC24C, SEC31A, SEC61B, SEC61G, SEC62, SEC63, SECISBP2, SECISBP2L, SECTM1, SEH1L, SEL1L2,
SELENOH, SELENON, SELENOS, SELPLG, SEMA3G, SEMA4B, SEMA4C, SEMA4F, SEMA4G, SEMA6A, SEMA6C, SEMA7A, SENP1, SENP2, SENP3, SENP3-EIF4A1, SENP5, SEPHS1, SEPHS2, SEPTIN1, SEPTIN10, SEPTIN11, SEPTIN2, SEPTIN5, SEPTIN7,
SEPTIN9, SERAC1, SERBP1, SERGEF, SERINC1, SERINC3, SERINC4, SERINC5, SERP1, SERPINB1, SERPINB10, SERPINB5, SERPINB8, SERPINB9, SERPINE1, SERPINH1, SERPINI1, SERTAD1, SERTAD2, SERTAD3, SESN1, SESN2, SESN3, SESTD1, SET,
SETD1A, SETD1B, SETD2, SETD4, SETD5, SETD6, SETD7, SETD9, SETMAR, SETX, SEZ6L2, SF1, SF3A1, SF3A2, SF3A3, SF3B1, SF3B3, SF3B4, SF3B5, SF3B6, SFPQ, SFRP5, SFSWAP, SFT2D1, SFT2D2,
SFT2D3, SFTA2, SFTPA2, SFXN2, SFXN3, SFXN4, SGK2, SGK3, SGMS1, SGO1, SGO2, SGPL1, SGPP1, SGSM1, SGSM2, SGSM3, SGTA, SH2B1, SH2B3, SH2D1B, SH2D2A, SH2D3A, SH2D3C, SH2D4A, SH2D4B,
SH2D6, SH2D7, SH3BGR, SH3BGRL2, SH3BGRL3, SH3BP1, SH3BP5L, SH3GL1, SH3GLB1, SH3GLB2, SH3KBP1, SH3PXD2B, SH3RF2, SH3TC1, SH3YL1, SHANK1, SHARPIN, SHB, SHBG, SHC2, SHD, SHF, SHFL, SHISA5, SHISAL2A,
SHLD1, SHLD3, SHMT1, SHMT2, SHOC2, SHPRH, SHROOM1, SIAH2, SIGIRR, SIGLEC6, SIGLEC8, SIGLEC9, SIGLECL1, SIGMAR1, SIK2, SIK3, SIKE1, SIL1, SIN3A, SIN3B, SIPA1, SIPA1L3, SIRT1, SIRT2, SIRT3,
SIRT4, SIRT5, SIRT6, SIRT7, SIVA1, SKA1, SKA2, SKA3, SKI, SKIC2, SKIC3, SKIL, SKP1, SKP2, SLAIN2, SLBP, SLC10A7, SLC11A2, SLC12A2, SLC12A4, SLC12A5, SLC12A6, SLC12A9, SLC14A1, SLC15A4,
SLC16A1, SLC16A10, SLC16A11, SLC16A13, SLC16A3, SLC16A5, SLC16A6, SLC17A5, SLC17A7, SLC18B1, SLC19A2, SLC1A5, SLC20A1, SLC20A2, SLC22A13, SLC22A14, SLC22A23, SLC22A4, SLC22A5, SLC23A1, SLC23A3, SLC24A1, SLC25A1, SLC25A10, SLC25A11,
SLC25A12, SLC25A13, SLC25A14, SLC25A15, SLC25A16, SLC25A19, SLC25A20, SLC25A21, SLC25A22, SLC25A23, SLC25A25, SLC25A28, SLC25A29, SLC25A3, SLC25A32, SLC25A33, SLC25A36, SLC25A37, SLC25A38, SLC25A39, SLC25A4, SLC25A40, SLC25A42, SLC25A43, SLC25A44,
SLC25A45, SLC25A51, SLC25A53, SLC25A6, SLC26A1, SLC26A11, SLC26A2, SLC26A6, SLC26A8, SLC27A1, SLC27A2, SLC27A4, SLC27A5, SLC29A1, SLC29A2, SLC29A3, SLC2A1, SLC2A10, SLC2A12, SLC2A3, SLC2A4, SLC2A8, SLC30A1, SLC30A10, SLC30A4,
SLC30A5, SLC30A6, SLC30A7, SLC31A1, SLC31A2, SLC33A1, SLC33A2, SLC34A1, SLC35A1, SLC35A2, SLC35A3, SLC35A4, SLC35A5, SLC35B1, SLC35B2, SLC35B3, SLC35B4, SLC35D1, SLC35D2, SLC35D4, SLC35E1, SLC35E3, SLC35E4, SLC35F2, SLC35F5,
SLC35F6, SLC35G1, SLC35G2, SLC35G6, SLC36A1, SLC38A1, SLC38A10, SLC38A2, SLC38A6, SLC38A7, SLC38A8, SLC38A9, SLC39A1, SLC39A11, SLC39A13, SLC39A3, SLC39A4, SLC39A6, SLC39A7, SLC39A9, SLC3A2, SLC41A2, SLC43A1, SLC43A3, SLC44A1,
SLC45A2, SLC46A3, SLC49A4, SLC4A11, SLC4A1AP, SLC4A2, SLC4A3, SLC4A8, SLC50A1, SLC52A3, SLC5A3, SLC5A5, SLC5A6, SLC60A2, SLC66A1, SLC66A3, SLC67A1, SLC67A1-AS, SLC68A1, SLC6A1, SLC6A18, SLC6A19, SLC6A6, SLC6A9, SLC75A1,
SLC7A11, SLC7A4, SLC7A5, SLC7A6, SLC7A6OS, SLC7A7, SLC9A5, SLC9A6, SLC9A8, SLC9B1, SLCO3A1, SLCO4A1, SLCO4C1, SLF1, SLFN12L, SLFNL1, SLIRP, SLIRP-OT1, SLIT3, SLK, SLTM, SLX4, SLX4IP, SLX9, SMAD2,
SMAD5, SMAD6, SMAD7, SMAP1, SMARCA4, SMARCAL1, SMARCB1, SMARCC1, SMARCC2, SMARCD2, SMARCE1, SMC2, SMC3, SMCHD1, SMCO1, SMCR8, SMDT1, SMG5, SMG6, SMG7, SMG9, SMIM1, SMIM10, SMIM10L1, SMIM12,
SMIM13, SMIM14, SMIM15, SMIM19, SMIM20, SMIM22, SMIM24, SMIM29, SMIM3, SMIM30, SMIM33, SMIM38, SMIM40, SMIM41, SMIM8, SMIM9, SMKR1, SMOX, SMPD1, SMPD2, SMPD4, SMPDL3A, SMPDL3B, SMS, SMTN,
SMU1, SMYD2, SMYD3, SMYD5, SNAI1, SNAI2, SNAI3, SNAP23, SNAP29, SNAP47, SNAPC2, SNAPC3, SNAPC4, SNAPC5, SNCB, SNCG, SND1, SNF8, SNIP1, SNPH, SNRNP200, SNRNP25, SNRNP35, SNRNP40, SNRNP70,
SNRPA, SNRPA1, SNRPB, SNRPB2, SNRPC, SNRPD1, SNRPD2, SNRPD3, SNRPE, SNRPG, SNTA1, SNTB2, SNUPN, SNX1, SNX11, SNX12, SNX14, SNX15, SNX17, SNX18, SNX19, SNX2, SNX25, SNX27, SNX29,
SNX3, SNX30, SNX33, SNX4, SNX5, SNX6, SNX8, SNX9, SOBP, SOCS1, SOCS2, SOCS3, SOCS4, SOCS5, SOCS7, SOD1, SOD2, SOHLH2, SON, SORT1, SOS1, SOWAHC, SOWAHD, SOX12, SOX13,
SOX18, SOX7, SP1, SP2, SP3, SP4, SP5, SP6, SP8, SPA17, SPAG1, SPAG4, SPAG5, SPAG7, SPAG8, SPAG9, SPAST, SPATA1, SPATA2, SPATA24, SPATA31H1, SPATA33, SPATA4, SPATS2, SPC24,
SPCS2, SPCS3, SPDEF, SPDL1, SPDYC, SPECC1, SPEF1, SPEG, SPEN, SPESP1, SPG11, SPHK1, SPHK2, SPI1, SPIDR, SPIN1, SPINDOC, SPINK6, SPINT1, SPINT2, SPIRE2, SPMAP2, SPMIP3, SPMIP4, SPMIP8,
SPN, SPNS1, SPOCD1, SPOP, SPOPL, SPPL2A, SPPL2B, SPPL3, SPR, SPRED1, SPRED2, SPRING, SPRY2, SPRY4, SPRYD3, SPRYD4, SPRYD7, SPSB2, SPTAN1, SPTBN4, SPTLC1, SPTLC2, SPTSSA, SPTY2D1, SQLE,
SQSTM1, SRCAP, SRD5A1, SRD5A3, SREBF1, SREBF2, SREK1, SREK1IP1, SRF, SRFBP1, SRGAP1, SRGAP3, SRGN, SRI, SRL, SRP14, SRP19, SRP54, SRP68, SRP72, SRP9, SRPK1, SRPRA, SRPRB, SRR,
SRRD, SRRM2, SRRM5, SRRT, SRSF1, SRSF10, SRSF11, SRSF2, SRSF3, SRSF4, SRSF5, SRSF6, SRSF7, SRSF8, SRSF9, SRXN1, SS18, SS18L2, SSBP1, SSBP2, SSBP3, SSBP4, SSC5D, SSH2, SSH3,
SSMEM1, SSNA1, SSR3, SSR4, SSRP1, SSU72, ST3GAL1, ST3GAL2, ST3GAL3, ST3GAL4, ST6GAL1, ST6GAL2, ST6GALNAC1, ST6GALNAC4, ST7, ST8SIA6, STAG1, STAG2, STAM, STAM2, STAP2, STAR, STARD10, STARD4, STARD5,
STARD6, STARD7, STARD9, STAT1, STAT3, STAT5A, STAT5B, STAU1, STAU2, STEAP1, STEAP3, STIM1, STING1, STIP1, STK10, STK11IP, STK16, STK17A, STK17B, STK25, STK26, STK3, STK36, STK38, STK38L,
STK4, STK40, STMN1, STMN3, STMP1, STN1, STOML2, STON2, STPG1, STRA6, STRADA, STRBP, STRIP1, STRIP2, STRN, STRN3, STT3B, STUB1, STX10, STX11, STX12, STX16, STX16-NPEPL1, STX18, STX2,
STX4, STX5, STX6, STX7, STXBP1, STXBP3, STXBP4, STXBP5, STYK1, STYX, STYXL1, SUB1, SUCLA2, SUCLG2, SUCNR1, SUCO, SUDS3, SUGCT, SUGP1, SUGP2, SUGT1, SULT2B1, SULT6B1, SUMF1, SUMF2,
SUMO2, SUMO3, SUN1, SUN5, SUOX, SUPT16H, SUPT3H, SUPT4H1, SUPT5H, SUPT7L, SUPV3L1, SURF4, SURF6, SUSD3, SUSD4, SUV39H2, SVOP, SWI5, SWSAP1, SWT1, SYAP1, SYBU, SYCE2, SYCN, SYCP2,
SYCP2L, SYDE2, SYF2, SYK, SYMPK, SYN1, SYNCRIP, SYNGAP1, SYNGR3, SYNGR4, SYNJ1, SYNJ2, SYNPO, SYNRG, SYP, SYPL1, SYS1, SYS1-DBNDD2, SYT12, SYT2, SYT3, SYT7, SYTL1, SYVN1, SZRD1,
SZT2, TAB1, TACC3, TACO1, TAF1, TAF10, TAF11, TAF12, TAF15, TAF1A, TAF1B, TAF1C, TAF1D, TAF2, TAF3, TAF4, TAF5L, TAF6, TAF6L, TAF7, TAF8, TAF9, TAFAZZIN, TAL1, TALDO1,
TAMALIN, TAMM41, TANC1, TANGO2, TANGO6, TANK, TAOK2, TAOK3, TAP1, TAP2, TAPBPL, TARBP1, TARBP2, TARDBP, TARS1, TARS2, TAS1R1, TAS2R14, TASOR, TASOR2, TASP1, TATDN1, TATDN3, TBC1D10A, TBC1D10B,
TBC1D10C, TBC1D13, TBC1D14, TBC1D15, TBC1D16, TBC1D17, TBC1D19, TBC1D2, TBC1D20, TBC1D22A, TBC1D22B, TBC1D23, TBC1D24, TBC1D30, TBC1D31, TBC1D32, TBC1D5, TBC1D7, TBC1D9B, TBCA, TBCB, TBCC, TBCCD1, TBCD, TBCE,
TBCK, TBK1, TBKBP1, TBL1X, TBL3, TBP, TBR1, TBX1, TBX10, TBX6, TBXA2R, TBXAS1, TCAIM, TCEA2, TCEANC, TCEANC2, TCERG1, TCF12, TCF25, TCF3, TCF7, TCF7L1, TCFL5, TCHP, TCIRG1,
TCN2, TCP1, TCP11, TCP11L1, TCP11L2, TCTA, TCTN3, TDG, TDRD3, TDRKH, TEAD3, TEAD4, TEC, TECPR1, TECR, TEDC2, TEF, TEKTIP1, TELO2, TEN1, TENT2, TENT4A, TENT4B, TENT5A, TENT5C,
TEP1, TERF1, TERF2, TESC, TESK2, TET3, TEX10, TEX11, TEX14, TEX15, TEX19, TEX2, TEX22, TEX261, TEX30, TF, TFAM, TFAP2A, TFB2M, TFCP2, TFDP1, TFEB, TFF2, TFG, TFIP11,
TFPT, TFR2, TFRC, TG, TGDS, TGFA, TGFB1, TGFB2, TGFBRAP1, TGIF2, TGIF2-RAB5IF, TGM5, TGOLN2, TGS1, THADA, THAP1, THAP10, THAP11, THAP12, THAP4, THAP5, THAP6, THAP7, THAP8, THAP9,
THBD, THBS3, THEM4, THEM6, THNSL1, THNSL2, THOC1, THOC2, THOC6, THOP1, THRAP3, THRB, THSD8, THUMPD1, THUMPD2, THUMPD3, TIA1, TIAL1, TICAM1, TICAM2, TICRR, TIFA, TIGD1, TIGD2, TIGD3,
TIGD4, TIGD5, TIGD6, TIGD7, TIMCC, TIMELESS, TIMM10, TIMM10B, TIMM13, TIMM17A, TIMM17B, TIMM21, TIMM22, TIMM29, TIMM44, TIMM50, TIMM8B, TIMM9, TIMP1, TINAGL1, TINF2, TIPE1, TIPIN, TIPRL, TIRAP,
TJP3, TK1, TK2, TKFC, TKT, TLCD1, TLCD3B, TLCD4, TLCD4-RWDD3, TLCD5, TLE1, TLE2, TLE3, TLE5, TLE6, TLL2, TLN2, TLNRD1, TLR1, TLR3, TLR5, TLR6, TM2D1, TM2D2, TM2D3,
TM4SF19, TM6SF1, TM7SF3, TM9SF1, TM9SF3, TM9SF4, TMA16, TMBIM1, TMBIM4, TMBIM6, TMC4, TMC6, TMC7, TMC8, TMCC2, TMCO1, TMCO4, TMCO6, TMED1, TMED10, TMED2, TMED7, TMEFF1, TMEM100, TMEM101,
TMEM102, TMEM106B, TMEM106C, TMEM107, TMEM11, TMEM115, TMEM116, TMEM119, TMEM120A, TMEM120B, TMEM121B, TMEM126A, TMEM126B, TMEM127, TMEM128, TMEM129, TMEM131, TMEM131L, TMEM135, TMEM138, TMEM139, TMEM140, TMEM143, TMEM145, TMEM147,
TMEM14A, TMEM14B, TMEM14C, TMEM150A, TMEM151A, TMEM158, TMEM161B, TMEM163, TMEM164, TMEM165, TMEM167A, TMEM167B, TMEM168, TMEM169, TMEM170A, TMEM175, TMEM179B, TMEM18, TMEM181, TMEM182, TMEM183A, TMEM185B, TMEM186, TMEM187, TMEM190,
TMEM198, TMEM200B, TMEM203, TMEM204, TMEM205, TMEM208, TMEM209, TMEM214, TMEM217, TMEM218, TMEM222, TMEM223, TMEM230, TMEM231, TMEM232, TMEM234, TMEM238, TMEM238L, TMEM242, TMEM245, TMEM247, TMEM248, TMEM25, TMEM250, TMEM253,
TMEM258, TMEM259, TMEM26, TMEM260, TMEM263, TMEM267, TMEM268, TMEM270, TMEM272, TMEM275, TMEM33, TMEM39A, TMEM39B, TMEM40, TMEM41A, TMEM41B, TMEM43, TMEM44, TMEM52, TMEM53, TMEM59, TMEM60, TMEM62, TMEM63A, TMEM63B,
TMEM65, TMEM67, TMEM68, TMEM69, TMEM70, TMEM74B, TMEM79, TMEM86A, TMEM87A, TMEM87B, TMEM8B, TMEM9, TMEM94, TMEM97, TMEM9B, TMF1, TMIE, TMOD1, TMOD2, TMOD3, TMPPE, TMPRSS11F, TMPRSS12, TMSB10, TMSB4X,
TMTC2, TMTC3, TMUB1, TMX1, TMX2, TMX4, TNFAIP1, TNFAIP2, TNFAIP3, TNFAIP8, TNFRSF10A, TNFRSF10B, TNFRSF11A, TNFRSF12A, TNFRSF14, TNFRSF18, TNFRSF19, TNFRSF1B, TNFRSF21, TNFRSF8, TNFSF12, TNFSF15, TNFSF9, TNIK, TNIP1,
TNIP2, TNK1, TNK2, TNKS, TNNC1, TNNI3K, TNNT2, TNPO1, TNPO2, TNPO3, TNRC18, TNRC6B, TNRC6C, TNS2, TOB2, TOE1, TOGARAM1, TOGARAM2, TOLLIP, TOM1, TOM1L2, TOMM20, TOMM22, TOMM34, TOMM40,
TOMM40L, TOMM5, TOMM6, TOMM7, TOMM70, TONSL, TOP1, TOP2A, TOP3A, TOP3B, TOPBP1, TOPORS, TOR1A, TOR1AIP1, TOR2A, TOR4A, TOX2, TOX4, TP53, TP53BP1, TP53BP2, TP53I11, TP53I3, TP53INP1, TP53TG5,
TP73, TPCN1, TPD52, TPD52L1, TPD52L2, TPGS1, TPH2, TPI1, TPK1, TPM3, TPM4, TPMT, TPP2, TPR, TPRA1, TPRG1L, TPRKB, TPRN, TPST1, TPX2, TRA2A, TRA2B, TRABD, TRABD2B, TRAF2,
TRAF3, TRAF4, TRAF5, TRAF6, TRAF7, TRAIP, TRAJ18, TRAJ19, TRAJ20, TRAJ40, TRAJ41, TRAJ49, TRAJ50, TRAJ6, TRAJ7, TRAK1, TRAM1, TRAM2, TRANK1, TRAP1, TRAPPC10, TRAPPC12, TRAPPC13, TRAPPC14, TRAPPC2L,
TRAPPC3, TRAPPC4, TRAPPC5, TRAPPC6A, TRAPPC8, TRAPPC9, TRBC1, TRBC2, TRBJ1-1, TRBJ1-2, TRBJ1-3, TRBJ1-4, TRBJ1-5, TRBJ1-6, TRBJ2-1, TRBJ2-2, TRBJ2-2P, TRBJ2-3, TRBJ2-4, TRBJ2-5, TRBJ2-6, TRBJ2-7, TRBV13, TRBV18, TRBV19,
TRBV28, TRBV7-9, TRDC, TRDMT1, TREH, TREX1, TRGV8, TRIAP1, TRIB1, TRIB2, TRIB3, TRIM10, TRIM11, TRIM14, TRIM15, TRIM17, TRIM23, TRIM25, TRIM27, TRIM28, TRIM29, TRIM32, TRIM33, TRIM35, TRIM36,
TRIM37, TRIM39, TRIM4, TRIM41, TRIM44, TRIM45, TRIM46, TRIM47, TRIM52, TRIM58, TRIM6-TRIM34, TRIM63, TRIM65, TRIM66, TRIM67, TRIM69, TRIM7, TRIM8, TRIP10, TRIP11, TRIP13, TRIP4, TRIP6, TRIR, TRIT1,
TRMO, TRMT1, TRMT10B, TRMT10C, TRMT11, TRMT1L, TRMT2A, TRMT2B, TRMT5, TRMT6, TRMT61A, TRMT61B, TRMU, TRNAU1AP, TRNT1, TROAP, TRPC4AP, TRPM2, TRPM4, TRPM7, TRPT1, TRPV2, TRPV3, TRRAP, TRUB2,
TSC2, TSC22D1, TSC22D2, TSEN15, TSEN2, TSEN34, TSEN54, TSFM, TSG101, TSGA10, TSKU, TSLIG1, TSLIG2, TSLIG3B, TSN, TSNARE1, TSNAX, TSNAX-DISC1, TSNAXIP1, TSPAN10, TSPAN14, TSPAN15, TSPAN17, TSPAN18, TSPAN32,
TSPAN4, TSPOAP1, TSPYL4, TSPYL6, TSR3, TSSC4, TSSK3, TSSK6, TSTD2, TSTD3P, TTBK2, TTC1, TTC12, TTC13, TTC14, TTC16, TTC17, TTC19, TTC21A, TTC21B, TTC22, TTC23, TTC27, TTC3, TTC31,
TTC32, TTC33, TTC39A, TTC4, TTC5, TTC6, TTC7A, TTC9C, TTF2, TTI1, TTI2, TTL, TTLL1, TTLL11, TTLL13, TTLL4, TTLL6, TTPAL, TTYH2, TTYH3, TUBA1B, TUBA1C, TUBA4A, TUBB, TUBB4A,
TUBB4B, TUBB6, TUBG1, TUBGCP3, TUBGCP5, TUBGCP6, TUFM, TUFT1, TULP1, TULP2, TULP3, TULP4, TUSC3, TUT1, TUT4, TUT7, TWF2, TWNK, TWSG1, TXLNA, TXN, TXN2, TXNDC11, TXNDC12, TXNDC15,
TXNDC16, TXNDC17, TXNDC2, TXNDC5, TXNIP, TXNL4A, TXNL4B, TXNRD1, TXNRD2, TYK2, TYMS, TYW1, TYW1B, TYW2, TYW3, TYW5, TZMP1, U2AF2, UAP1, UAP1L1, UBA1, UBA3, UBA5, UBA52, UBA6,
UBA7, UBAC1, UBAC2, UBALD1, UBALD2, UBAP1, UBAP2, UBAP2L, UBASH3A, UBB, UBC, UBE2A, UBE2B, UBE2C, UBE2D3, UBE2D4, UBE2E1, UBE2E3, UBE2F, UBE2F-SCLY, UBE2G2, UBE2H, UBE2I, UBE2J1, UBE2J2,
UBE2L6, UBE2M, UBE2N, UBE2Q1, UBE2Q2, UBE2R2, UBE2S, UBE2V2, UBE2W, UBE2Z, UBE3A, UBE3B, UBE3C, UBE3D, UBE4A, UBE4B, UBFD1, UBIAD1, UBL7, UBLCP1, UBN2, UBOX5, UBQLN1, UBQLN4, UBR1,
UBR2, UBR4, UBR5, UBTD1, UBTD2, UBTF, UBXN1, UBXN10, UBXN11, UBXN2A, UBXN2B, UBXN4, UBXN7, UCHL5, UCKL1, UCP2, UCP3, UFC1, UFD1, UFL1, UFSP1, UFSP2, UGCG, UGGT1, UGGT2,
UGP2, UGT1A6, UHMK1, UHRF2, UIMC1, ULBP1, ULK1, ULK3, ULK4, UMAD1, UNC13D, UNC45A, UNC50, UNC5B, UNC93A, UNC93B1, UNK, UNKL, UPF1, UPF3A, UPK2, UPP1, UPRT, UQCC1, UQCC3,
UQCC4, UQCC5, UQCC6, UQCR10, UQCR11, UQCRB, UQCRC2, UQCRH, UQCRQ, URB1, URB2, URGCP, URM1, UROD, USE1, USF1, USF2, USF3, USH1G, USHBP1, USO1, USP1, USP11, USP14, USP15,
USP16, USP18, USP19, USP2, USP21, USP22, USP24, USP25, USP28, USP3, USP30, USP31, USP32, USP33, USP35, USP36, USP37, USP39, USP4, USP40, USP41P, USP42, USP46, USP48, USP49,
USP5, USP51, USP53, USP6NL, USP8, USP9X, USPL1, UTP11, UTP14A, UTP15, UTP18, UTP23, UTP25, UTP3, UTP6, UTS2R, UVSSA, VAC14, VAMP1, VAMP2, VAMP3, VAMP4, VAMP7, VANGL1, VANGL2,
VAPA, VAPB, VARS1, VARS2, VASN, VASP, VAV1, VAV2, VCF1, VCL, VCPIP1, VCPKMT, VDAC1, VDAC2, VDAC3, VDR, VEGFA, VEGFB, VEGFD, VEZF1, VEZT, VGF, VGLL4, VILL, VIM,
VIPAS39, VIRMA, VKORC1, VMA12, VMA21, VMA22, VMAC, VMP1, VOPP1, VPS11, VPS13B, VPS13C, VPS13D, VPS16, VPS18, VPS25, VPS26B, VPS26C, VPS28, VPS29, VPS33A, VPS33B, VPS35, VPS35L, VPS36,
VPS37A, VPS37B, VPS37C, VPS37D, VPS45, VPS4A, VPS4B, VPS50, VPS51, VPS52, VPS53, VPS54, VPS9D1, VRK3, VRTN, VSIG10L, VSIG2, VSIG8, VSIR, VSNL1, VSTM2L, VSTM4, VTA1, VTI1A, VTI1B,
VWA1, VWA3B, VWA7, VWA8, VWDE, WAC, WAPL, WARS1, WARS2, WASF1, WASF2, WASHC2C, WASHC3, WASHC5, WBP11, WBP1L, WBP4, WDFY2, WDHD1, WDPCP, WDR1, WDR11, WDR12, WDR13, WDR18,
WDR20, WDR24, WDR25, WDR27, WDR3, WDR31, WDR33, WDR35, WDR37, WDR38, WDR4, WDR44, WDR45B, WDR46, WDR48, WDR5, WDR53, WDR54, WDR55, WDR5B, WDR6, WDR62, WDR74, WDR75, WDR76,
WDR77, WDR81, WDR82, WDR83, WDR87, WDR89, WDR91, WDR93, WDR97, WDSUB1, WDTC1, WEE1, WFDC3, WFIKKN2, WHR1, WIPF2, WIPF3, WIPI1, WIZ, WNK4, WNT2B, WNT5B, WNT7B, WRAP53, WRAP73,
WRNIP1, WSB1, WSB2, WSCD2, WTAP, WWC2, WWOX, WWP2, XIAP, XK, XKR8, XPA, XPC, XPNPEP1, XPO1, XPO5, XPO6, XPO7, XPOT, XPR1, XRCC3, XRCC5, XRCC6, XRN2, XRRA1,
XTBD1, XXYLT1, XYLB, XYLT2, YAE1, YAP1, YARS2, YBEY, YBX1, YBX3, YDJC, YEATS2, YEATS4, YES1, YIF1A, YIF1B, YIPF2, YIPF3, YIPF4, YIPF5, YIPF6, YIPF7, YJU2, YJU2B, YKT6,
YLPM1, YME1L1, YOD1, YPEL1, YPEL3, YPEL4, YTHDC1, YTHDC2, YTHDF1, YTHDF2, YTHDF3, YWHAB, YWHAG, YWHAH, YWHAQ, YWHAZ, YY1, YY1AP1, ZAP70, ZAR1L, ZBED1, ZBED11, ZBED4, ZBED5, ZBED6,
ZBTB1, ZBTB10, ZBTB12, ZBTB14, ZBTB17, ZBTB18, ZBTB21, ZBTB22, ZBTB25, ZBTB26, ZBTB32, ZBTB33, ZBTB35, ZBTB37, ZBTB4, ZBTB40, ZBTB41, ZBTB42, ZBTB43, ZBTB45, ZBTB46, ZBTB47, ZBTB48, ZBTB49, ZBTB5,
ZBTB6, ZBTB7B, ZBTB7C, ZBTB8A, ZBTB9, ZC2HC1A, ZC3H10, ZC3H11A, ZC3H11D, ZC3H12A, ZC3H14, ZC3H15, ZC3H18, ZC3H3, ZC3H4, ZC3H6, ZC3H7A, ZC3HAV1, ZC3HAV1L, ZC3HC1, ZCCHC17, ZCCHC2, ZCCHC24, ZCCHC4, ZCCHC7,
ZCCHC8, ZCCHC9, ZCWPW1, ZCWPW2, ZDBF2, ZDHHC12, ZDHHC14, ZDHHC16, ZDHHC17, ZDHHC18, ZDHHC2, ZDHHC21, ZDHHC4, ZDHHC5, ZDHHC6, ZDHHC7, ZDHHC8, ZDHHC9, ZEB1, ZFAND1, ZFAND2B, ZFAND3, ZFAND5, ZFAT, ZFHX2,
ZFP1, ZFP36L1, ZFP36L2, ZFP62, ZFP69, ZFP69B, ZFP82, ZFP91, ZFP91-CNTF, ZFPL1, ZFPM1, ZFR, ZFTRAF1, ZFYVE1, ZFYVE19, ZFYVE26, ZFYVE27, ZFYVE28, ZFYVE9, ZGRF1, ZHX1-C8orf76, ZIC2, ZKSCAN2, ZKSCAN3, ZKSCAN4,
ZKSCAN5, ZKSCAN8, ZMAT5, ZMIZ1, ZMPSTE24, ZMYM3, ZMYM4, ZMYND11, ZMYND12, ZMYND8, ZNF106, ZNF12, ZNF121, ZNF133, ZNF134, ZNF143, ZNF146, ZNF16, ZNF165, ZNF17, ZNF174, ZNF175, ZNF177, ZNF18, ZNF180,
ZNF181, ZNF184, ZNF19, ZNF195, ZNF2, ZNF200, ZNF202, ZNF207, ZNF212, ZNF213, ZNF215, ZNF219, ZNF22, ZNF224, ZNF226, ZNF227, ZNF230, ZNF236, ZNF239, ZNF248, ZNF250, ZNF251, ZNF26, ZNF260, ZNF263,
ZNF266, ZNF268, ZNF274, ZNF275, ZNF276, ZNF277, ZNF280A, ZNF280B, ZNF280C, ZNF280D, ZNF282, ZNF284, ZNF296, ZNF3, ZNF300, ZNF311, ZNF318, ZNF32, ZNF320, ZNF322, ZNF324B, ZNF326, ZNF331, ZNF335, ZNF337,
ZNF33A, ZNF33B, ZNF34, ZNF341, ZNF343, ZNF346, ZNF35, ZNF354B, ZNF358, ZNF367, ZNF37A, ZNF383, ZNF391, ZNF394, ZNF395, ZNF396, ZNF398, ZNF407, ZNF408, ZNF41, ZNF410, ZNF414, ZNF416, ZNF425, ZNF426,
ZNF428, ZNF436, ZNF438, ZNF440, ZNF441, ZNF442, ZNF444, ZNF445, ZNF446, ZNF449, ZNF45, ZNF454, ZNF460, ZNF462, ZNF473, ZNF48, ZNF487, ZNF490, ZNF496, ZNF497, ZNF500, ZNF501, ZNF503, ZNF507, ZNF510,
ZNF511, ZNF511-PRAP1, ZNF512, ZNF513, ZNF514, ZNF517, ZNF518A, ZNF518B, ZNF524, ZNF526, ZNF530, ZNF544, ZNF551, ZNF554, ZNF555, ZNF557, ZNF558, ZNF559, ZNF561, ZNF562, ZNF564, ZNF565, ZNF566, ZNF57, ZNF570,
ZNF576, ZNF579, ZNF580, ZNF581, ZNF582, ZNF584, ZNF585A, ZNF585B, ZNF586, ZNF589, ZNF592, ZNF593, ZNF594, ZNF598, ZNF609, ZNF613, ZNF614, ZNF616, ZNF619, ZNF621, ZNF622, ZNF623, ZNF624, ZNF627, ZNF628,
ZNF629, ZNF639, ZNF641, ZNF644, ZNF646, ZNF649, ZNF652, ZNF653, ZNF668, ZNF670, ZNF670-ZNF695, ZNF672, ZNF674, ZNF680, ZNF684, ZNF687, ZNF692, ZNF697, ZNF7, ZNF70, ZNF706, ZNF707, ZNF709, ZNF718, ZNF721,
ZNF736, ZNF74, ZNF740, ZNF746, ZNF747, ZNF749, ZNF75A, ZNF764, ZNF768, ZNF77, ZNF770, ZNF772, ZNF775, ZNF776, ZNF777, ZNF778, ZNF780A, ZNF783, ZNF785, ZNF786, ZNF787, ZNF789, ZNF79, ZNF790, ZNF791,
ZNF8, ZNF81, ZNF821, ZNF83, ZNF830, ZNF839, ZNF84, ZNF846, ZNF850, ZNF852, ZNF860, ZNF862, ZNF891, ZNF92, ZNFX1, ZNHIT1, ZNHIT2, ZNHIT6, ZNRD2, ZNRF1, ZNRF2, ZNRF3, ZP3, ZRANB3, ZSCAN10,
ZSCAN12, ZSCAN2, ZSCAN20, ZSCAN21, ZSCAN22, ZSCAN23, ZSCAN25, ZSCAN26, ZSCAN29, ZSCAN30, ZSCAN31, ZSCAN32, ZSCAN5A, ZSCAN9, ZSWIM1, ZSWIM3, ZSWIM4, ZSWIM6, ZSWIM7, ZSWIM9, ZW10, ZWILCH, ZXDC, ZYX, ZZEF1,
ZZZ3

Transcription factor: ID3 (inhibitor of DNA binding 3)
